Relations of Homo sapiens VPS53 in MSigDB transcription factor motif sets, through Pathway Commons

VPS53 has its expression controlled by ELK1; GABPA; GABPB1; GABPB2; STAT1.